Cell type: B cell, Bone marrow, Early T-cell progenitor acute lymphoblastic leukemia
Species: Homo sapiens
Database: CellMarker 2.0
Cell Ontology: CL:0000236
Papers: Single-cell RNA-seq reveals developmental plasticity with coexisting oncogenic states and immune evasion programs in ETP-ALL. Blood 2020 (PMID 33227818)
Tissue: Bone marrow
Condition: Early T-cell progenitor acute lymphoblastic leukemia

Marker genes (8):
- MS4A1 (membrane spanning 4-domains A1): experiment (PMID 33227818)
- CD22 (CD22 molecule): experiment (PMID 33227818)
- BANK1 (B cell scaffold protein with ankyrin repeats 1): experiment (PMID 33227818)
- CD79B (CD79b molecule): experiment (PMID 33227818)
- PAX5 (paired box 5): experiment (PMID 33227818)
- CD79A (CD79a molecule): experiment (PMID 33227818)
- FCRL1 (Fc receptor like 1): experiment (PMID 33227818)
- BLNK (B cell linker): experiment (PMID 33227818)
